# Cancer stem cell, Blood, Chronic Myeloid Leukemia

Organism: Homo sapiens
Source: CellMarker 2.0
Tissue: Blood
Condition: Chronic Myeloid Leukemia

Marker genes (13):
- IL2RA (interleukin 2 receptor subunit alpha): reported as CD25; review (PMID 33188876)
- THY1 (Thy-1 cell surface antigen): reported as CD90; review (PMID 33188876)
- CD93 (CD93 molecule): review (PMID 33188876)
- CD33 (CD33 molecule): review (PMID 33188876)
- CD34 (CD34 molecule): review (PMID 33188876)
- DPP4 (dipeptidyl peptidase 4): reported as CD26; review (PMID 33188876)
- IL-RAP: review (PMID 33188876)
- NCAM1 (neural cell adhesion molecule 1): reported as CD56; review (PMID 33188876)
- CXCL12 (C-X-C motif chemokine ligand 12): reported as SDF1; review (PMID 33188876)
- IL3RA (interleukin 3 receptor subunit alpha): reported as CD123; review (PMID 33188876)
- CD44 (CD44 molecule (IN blood group)): review (PMID 33188876)
- CXCR4 (C-X-C motif chemokine receptor 4): review (PMID 33188876)
- PROM1 (prominin 1): reported as CD133; review (PMID 33188876)

Papers: Designing precision medicine panels for drug refractory cancers targeting cancer stemness traits. Biochimica et biophysica acta. Reviews on cancer 2020 (PMID 33188876)
